# Carcinoma, Mucoepidermoid

Organism: Homo sapiens
Source: miEAA, HMDD precursor

microRNAs (1):
hsa-mir-302a
